Ankyloglossia
Homo sapiens, Harmonizome dataset DisGeNET Gene-Disease Associations

Short or anteriorly attached lingual frenulum, associated with limited mobility of the tongue. (Human Phenotype Ontology, HP_0010296)

Link: https://www.disgenet.org/browser/0/1/0/C0152415
Set type: disease
Association: gene-disease associations curated from genetic association studies
Measurement: genetic association by data aggregation from genome-wide association and other genetic association studies

Genes (19):
- RSPO2 (R-spondin 2)
- FAM111A (FAM111 trypsin like peptidase A)
- ETS1 (ETS proto-oncogene 1, transcription factor)
- TBX22 (T-box transcription factor 22)
- EBP (EBP cholestenol delta-isomerase)
- ROR2 (ROR family WNT receptor 2)
- MMP1 (matrix metallopeptidase 1)
- NXN (nucleoredoxin)
- LAMB3 (laminin subunit beta 3)
- LGR5 (leucine rich repeat containing G protein-coupled receptor 5)
- LAMA3 (laminin subunit alpha 3)
- LAMC2 (laminin subunit gamma 2)
- CRKL (CRK like proto-oncogene, adaptor protein)
- KMT2A (lysine methyltransferase 2A)
- MAPK1 (mitogen-activated protein kinase 1)
- CPOX (coproporphyrinogen oxidase)
- COL7A1 (collagen type VII alpha 1 chain)
- BCR (BCR activator of RhoGEF and GTPase)
- MIPEP (mitochondrial intermediate peptidase)
